Organism: Homo sapiens
Source: Enrichr library PFOCR Pathways 2023
Set type: genes read from a pathway figure of a published paper
Resource: https://pfocr.wikipathways.org/

Genes (28):
VIM, NES, COPS3, SNX2, SNX1, IKBKE, SMAD2, ARNT, SART3, BECN1, RS1, SHBG, PLRG1, STAT3, WWP1, NACA, CALM2, CBL, RBM3-PS, ACVRL1, OPA1, PSMA2, MDM2, PCBD1, RBM3,
MAG, ACVR2B, TUB

Gene set: PMC4224695 F3
Study: PMC4224695
